Organism: Homo sapiens
Source: Enrichr library Jensen COMPARTMENTS
Set type: proteins located in a subcellular compartment
Resource: http://compartments.jensenlab.org/

Genes (10):
ATN1, CASP1, CASP7, DDX41, IL18, IL1B, MEFV, NAIP, NLRP1, NLRP3

Gene set: IPAF inflammasome complex
